Gene list: INS
Species: Homo sapiens
Database: Harmonizome dataset Guide to Pharmacology Protein Ligands of Receptors
Description: insulin. After removal of the precursor signal peptide, proinsulin is post-translationally cleaved into three peptides: the B chain and A chain peptides, which are covalently linked via two disulfide bonds to form insulin, and C-peptide. Binding of insulin to the insulin receptor (INSR) stimulates glucose uptake. A multitude of mutant alleles with phenotypic effects have been identified. There is a read-through gene, INS-IGF2, which overlaps with this gene at the 5' region and with the IGF2 gene at the 3' region. Alternative splicing results in multiple transcript variants. [provided by RefSeq, Jun 2010] (NCBI Entrez Gene Database, 3630)
Link: http://www.guidetopharmacology.org/GRAC/LigandDisplayForward?ligandId=3630
Set type: ligand (protein)
Association: receptor-ligand (protein) associations by expert curation
Measurement: association by literature curation

Genes (1):
INSR
